Relations of Homo sapiens LILRB4 in curated interaction databases, through Pathway Commons

LILRB4 interacts with ADGRE5 (BioGRID) [PMID 33961781]; ARMC8 (IntAct/BioGRID) [PMID 28514442, 33961781]; ATP2B1 (BioGRID) [PMID 33961781]; ATP2B2 (IntAct/BioGRID) [PMID 28514442, 33961781]; ATP2B3 (IntAct/BioGRID) [PMID 28514442, 33961781]; ATP2B4 (IntAct/BioGRID) [PMID 28514442, 33961781]; BTF3 (BioGRID) [PMID 33644029]; C10orf88 (IntAct/BioGRID) [PMID 28514442, 33961781]; CD276 (IntAct/BioGRID) [PMID 28514442]; CD47 (IntAct/BioGRID) [PMID 28514442, 33961781]; CLU (BioGRID) [PMID 33961781]; GID4 (IntAct/BioGRID) [PMID 28514442, 33961781]; GID8 (IntAct/BioGRID) [PMID 28514442, 33961781]; HLA-A (IntAct) [PMID 28514442]; INPP5D (HPRD) [PMID 9422771]; ITFG1 (BioGRID) [PMID 33961781]; LILRB2 (IntAct/BioGRID) [PMID 28514442, 33961781]; MAEA (BioGRID) [PMID 33961781]; MKLN1 (IntAct/BioGRID) [PMID 28514442, 33961781]; PAM (BioGRID) [PMID 33961781]; PCDH1 (BioGRID) [PMID 33961781]; PTPN11 (HPRD) [PMID 9422771]; PTPN6 (IntAct/HPRD) [PMID 9151699, 18802077]; PTPRD (IntAct/BioGRID) [PMID 28514442, 33961781]; RANBP10 (BioGRID) [PMID 33961781].
LILRB4 interacts with RMND5A (BioGRID) [PMID 33961781]; RNF145 (BioGRID) [PMID 33961781]; TNFSF9 (BioGRID) [PMID 33961781].